# nuclear outer membrane-endoplasmic reticulum membrane network

Organism: Dictyostelium discoideum
Source: Gene Ontology annotations
Aspect: cellular component
Evidence codes: IBA biological aspect of ancestor; IDA direct assay; ISS sequence or structural similarity

The continuous network of membranes encompassing the nuclear outer membrane and the endoplasmic reticulum membrane.

Genes annotated directly (5):
- abpD (actin binding protein D): located in, IDA PMID:9700162
- cnxA (hypothetical protein): located in, IDA PMID:11726513
- DDB_G0268236 (hypothetical protein): is active in, IBA
- npl4 (nuclear protein localization 4): located in, ISS
- pdi1 (protein disulfide isomerase): located in, IDA PMID:9428745

Further genes annotated to more specific terms (265):
spc3 psenen DDB_G0267448 DDB_G0271830 DDB_G0285689 pigW tmem111 pigF icmA-2 ksrA-1 ost2 pssA DDB_G0278709 DDB_G0270946 DDB_G0276251 sec61b psenB dolpp1 DDB_G0269908 DDB_G0281021 DDB_G0280525 DDB_G0286165 DDB_G0292836 DDB_G0290221 ebp
DDB_G0275853 DDB_G0285587 DDB_G0273837 wbp1 DDB_G0288849 DDB_G0283759 ufd1 yipf5 DDB_G0295773 DDB_G0275849 DDB_G0271968 srpRB icmA-1 DDB_G0282057 nutf2 alg1 DDB_G0276243 vti1A dgtA pigM pigO mmgt accA DDB_G0287543 pigA
DDB_G0291374 DDB_G0288325 tmem208 DDB_G0289985 DDB_G0283667 DDB_G0278979 sppA dgtB spc2 sqle DDB_G0289057 DDB_G0285705 DDB_G0278115 DDB_G0269782 rtnlc ost4 ergic3 DDB_G0280235 dcd3A comA grlJ ssr1 dcd3B DDB_G0281099 alg12
dpm2-2 redB dpm2-1 spc1 DDB_G0278683 DDB_G0293704 DDB_G0286833 DDB_G0286131 crtA DDB_G0288929 DDB_G0279823 selk DDB_G0285365 tmem93 DDB_G0270312 DDB_G0287617 iplA vps13A DDB_G0293934 DDB_G0289011 sec31 pigK DDB_G0269432 DDB_G0283055 sec24
derl2 DDB_G0289961 DDB_G0279173 DDB_G0280891 DDB_G0269788 DDB_G0278773 ctaA DDB_G0277569 alg3 gol gpsn2 DDB_G0272678 DDB_G0271358 DDB_G0285681 alg8 sglB DDB_G0269994 DDB_G0286167 pigB sarB sec20 cyb5r1 DDB_G0277149 sec13 DDB_G0267942
sptB alg6 gnt9 DDB_G0274669 sec23 DDB_G0277419 DDB_G0287697 srpR DDB_G0271814 DDB_G0279611 fcsB sglA DDB_G0281489 scfd1 DDB_G0288641 DDB_G0272144 DDB_G0284969 DDB_G0275287 dgat2 alg11 DDB_G0276523 DDB_G0287287 DDB_G0293378 alg7 hmgA
vamp7B DDB_G0269430 DDB_G0275951 DDB_G0287165 pigX DDB_G0286811 DDB_G0282229 DDB_G0272406 ssr2 dgat1 DDB_G0270698 DDB_G0277573 DDB_G0282011 psenA DDB_G0281323 DDB_G0273193 DDB_G0291468 DDB_G0282483 DDB_G0269942 vmp1 DDB_G0289061 pemtB pigN cyb5B DDB_G0275061
alg10 ost1 DDB_G0273105 alg9 derl1 eloA zmpste24 grlA gnt10 ksrA-2 DDB_G0273739 DDB_G0288293 DDB_G0281369 pigS DDB_G0290393 sec11 DDB_G0277313 pemtA DDB_G0269602 DDB_G0284777 pigL DDB_G0287645 ssr3 rcdK ireA
vamp7A vti1B ugt1 DDB_G0282197 alg2 DDB_G0270160 pigC DDB_G0275765 ost3 DDB_G0272012 DDB_G0270268 DDB_G0275543 DDB_G0280145 DDB_G0271066 kdelr DDB_G0292032 DDB_G0282215 sun1 DDB_G0288847 DDB_G0270284 DDB_G0279437 DDB_G0268048 sac1 DDB_G0286511 stt3
rft1 DDB_G0278059 DDB_G0287847 DDB_G0276225 DDB_G0283855 DDB_G0278113 DDB_G0288801 DDB_G0292186 pigH sptA DDB_G0292570 swp1 erg2 DDB_G0282241 smp3 DDB_G0271012 DDB_G0285921 dpm3 hmgB DDB_G0281775 DDB_G0275381 sec61g DDB_G0283271 DDB_G0287509 DDB_G0280993
erg24 fdfT DDB_G0277093 sec61a DDB_G0295729 sarA DDB_G0289891 DDB_G0290801 DDB_G0279479 DDB_G0268452 cdsA DDB_G0289065 DDB_G0278663 pigT sre1

Identifier: GO:0042175
Synonyms: nuclear membrane-endoplasmic reticulum continuum; nuclear membrane-ER network
Parent terms: is a membrane; part of endomembrane system
Child terms with annotated genes: nuclear outer membrane (5); endoplasmic reticulum membrane (264)
